# positive regulation of oligodendrocyte progenitor proliferation

Organism: Gallus gallus
Source: Gene Ontology annotations
Aspect: biological process
Evidence codes: IEA electronic annotation

Any process that activates or increases the rate or extent of oligodendrocyte progenitor proliferation.

Genes annotated directly (1):
- LRP2 (LDL receptor related protein 2): involved in, IEA

Identifier: GO:0070447
Synonyms: positive regulation of oligodendrocyte precursor proliferation
Parent terms: is a positive regulation of gliogenesis; is a regulation of oligodendrocyte progenitor proliferation; is a positive regulation of neural precursor cell proliferation
Regulates: positively regulates oligodendrocyte progenitor proliferation
